Transcription factor: FOXI1 (forkhead box I1)
Species: Homo sapiens
Database: ChEA3 tissue library, retina
Content: genes co-expressed with the factor in samples of this tissue

Co-expressed genes (300):
AC019206.1, NANOGP6, RP11-182E14.1, FRG2DP, MAGEA1, KRTAP16-1, RP11-719L21.1, WASF5P, ELL2P4, MUCL1, ERICH4, MTND5P17, OR13K1P, RP11-593F5.1, RP11-419M24.2, OR7E8P, RP11-285M22.2, IGLV3-17, AC073465.2, AC005255.6, RCBTB2P1, PANX3, RP11-93B21.1, TAS2R62P, OR2V1,
CTD-2060F24.1, OR4A50P, OR10C1, RP11-564H18.1, CDY19P, RP4-799G3.2, IGHV3-76, KIR2DL2, RP11-960H2.2, OR5M6P, PRAMEF10, PABPC1P9, KRTAP23-1, TOMM22P3, OR2AP1, OR7A11P, ACE3P, OR4A17P, CDY12P, CDY13P, OR1M1, IGHV3-79, AC006335.10, BTF3L4P4, EEF1DP6,
PRAMEF8, OR4X2, COX6B1P7, IGHVII-53-1, IGHVIII-67-4, PRAMEF29P, RP11-556I14.3, KRTAP13-2, IGHV3-38, RPL23P10, RBMY1F, RP11-158D2.1, AK6P2, RP11-137P24.5, IL25, OR2J2, CYP4F9P, GAPDHP17, HCG19P, ABC7-481722F1.1, KRTAP20-3, AC006548.26, CTD-2343P13.1, RPL29P2, RP1-269O5.3,
OR11H5P, FAM166AP7, RP11-6B19.3, AC004866.3, OR10D5P, RP11-740C1.2, RP11-415D17.1, LLNLF-191E4.2, RP11-17E15.1, USP17L23, CTD-3187F8.15, RP11-646E18.3, DEFB106A, OR1S1, ZYXP1, OR5AP2, RBPJP7, MTCO2P6, MTCO3P20, CTD-3020H12.3, SPATA31F1, RP11-397D21.1, RP11-51L5.1, KRT73, LINC02914,
OR10R2, MAGEB16, RP11-93H10.1, OR5AP1P, RP11-506B6.5, OR5W1P, OR51L1, MTHFD2P4, RP11-928F19.3, RP3-357I16.1, ELOCP15, ELOCP35, ELOCP8, OR56A7P, RP3-468B3.4, RP11-529I21.2, RP11-428G5.4, OR7A15P, CTA-369K23.1, CST11, OR4K12P, OR52K2, DPPA3P2, CHIAP1, OR11I1P,
KRT77, UBE2Q2P8, SPATA31E3P, ATP5MC1P7, KRT2, PRAMEF15, MRPL57P6, OR2N1P, RP5-1059H15.1, OR11M1P, KCNJ1, OR5AK2, AGGF1P9, AF238380.8, CTD-2008O4.1, GRXCR2, PRM1, FADS2B, DSPP, IL36RN, RP11-332P22.2, REG1CP, OR2H1, TRAV12-2, RP11-589F4.2,
RP11-796L2.1, MRPS33P3, CTD-2355J17.2, OIT3, SCGB1D4, RP11-638L3.2, IGKV2-19, OTX2P1, RP11-434D2.8, YRDCP3, RP11-296L22.7, PHKBP2, SLC17A2, SIGLEC20P, AC013403.13, MTNR1B, OR14I1, AC008746.9, RP11-12D5.3, RP11-96K14.1, OR5B21, OR56A4, AC005539.2, AQP8, CDY17P,
IGHV1-17, IGHV3-52, IGHVIII-11-1, IGKV2-36, IGLV3-31, RP11-473E1.1, RP11-493E3.2, RP11-69H14.9, RP5-905H7.6, RP11-632K21.3, IGLV3-16, IGHV3OR16-16, RP11-173M1.3, SULT6B1, NIPA2P2, PSMC1P6, PRAMEF31P, OR5M5P, IGHV3-36, UQCRHP1, OR4K16P, VN2R9P, RPP40P2, OR51A8P, OR4C46,
REG3A, SAXO1, SCGB1D1, TP53TG3, KRT75, SSR1P1, PRB3, CYP4F2, RFPL3, TOMM22P6, SLC25A20P1, RP13-177J6.4, RP11-587P21.1, PRR13P4, CTD-2267G17.2, OR7E97P, RP11-217F16.1, OR7A3P, CDCA4P3, OR5D15P, CAPNS1P1, RP11-93O17.1, RPTN, VN1R68P, TAF9P1,
TAF9P2, RP11-388G3.1, TRAV8-1, RP11-294C11.11, RP11-294C11.9, PRAMEF14, CRP, GS1-590J6.2, BCLAF1P1, CDY22P, C22orf42, MTCO3P19, OR11L1, C10orf71, OR2H5P, AC245015.1, GLYCAM1, OR2T11, PIGPP3, RP11-287J9.1, KRTAP9-3, IGHV3-29, RP11-149P14.1, RP11-353J17.3, RP11-536C10.20,
EDDM3B, PA2G4P3, C9, RBMY1A1, KNG1, RP11-321E2.5, RP1-127L4.10, MTCYBP15, RP11-492C2.1, RP11-472G23.3, RP11-1006G14.5, OR6S1, PAXBP1P1, OR5BD1P, SETP12, POTEG, OR10A5, RP11-272P10.3, DDX53, RP11-1K3.1, KCNA10, LACRT, ECEL1P2, OR2U1P, TRAV12-1,
TXNL1P1, NDUFS5P4, MAGEB6B, OR8A2P, AWAT2, MTCO1P8, RETNLB, ELL2P3, ELF5, CTB-10G5.1, APOC4, FRG2HP, AC009491.2, OR5F1, RP11-56P9.10, RP11-69L16.3, TUBB8P6, AC010468.3, GNPATP, RP11-12D5.6, RP4-800O15.3, RP11-39H3.1, TRIM77BP, PUDPP3, RP11-196D18.2
